Disease: Generalized tonic-clonic seizures with focal onset
Species: Homo sapiens
Database: DisGeNET, all sources
UMLS: C0877017
Class: Disease or Syndrome

Score 0.1 to 0.3 (22):
- GABRA1 (gamma-aminobutyric acid type A receptor subunit alpha1)
- GABRG2 (gamma-aminobutyric acid type A receptor subunit gamma2)
- GRIN2A (glutamate ionotropic receptor NMDA type subunit 2A)
- KCNMA1 (potassium calcium-activated channel subfamily M alpha 1)
- RELN (reelin)
- SCN1A (sodium voltage-gated channel alpha subunit 1)
- SCN1B (sodium voltage-gated channel beta subunit 1)
- SCN2A (sodium voltage-gated channel alpha subunit 2)
- SCN9A (sodium voltage-gated channel alpha subunit 9)
- SLC22A5 (solute carrier family 22 member 5)
- STXBP1 (syntaxin binding protein 1)
- EPM2A (EPM2A glucan phosphatase, laforin)
- LGI1 (leucine rich glioma inactivated 1)
- DNM1L (dynamin 1L)
- COQ2 (coenzyme Q2, polyprenyltransferase)
- SRPX2 (sushi repeat containing protein X-linked 2)
- YARS2 (tyrosyl-tRNA synthetase 2)
- PDSS2 (decaprenyl diphosphate synthase subunit 2)
- SLC12A5 (solute carrier family 12 member 5)
- PCDH19 (protocadherin 19)
- MICAL1 (microtubule associated monooxygenase, calponin and LIM domain containing 1)
- NHLRC1 (NHL repeat containing E3 ubiquitin protein ligase 1)

Score below 0.1, mostly text-mined (1):
- KMT2D (lysine methyltransferase 2D)
